DisGeNET Gene-Phenotype Associations
Organism: Homo sapiens
Source: Harmonizome
Gene-phenotype associations sourced from curated repositories, GWAS catalogues, animal models and the scientific literature

Intrapartum Fever: CRP, IL6, TNF
Coumarin Sensitivity: CYP2C9, VKORC1
Stiff Limbs: SOD1
Ectopic Calcification: GNAS, TTC7A
  Deposition of calcium salts in a tissue or location in which calcification does not normally occur. (Human Phenotype Ontology, HP_0010766)
Growth Retardation: THRA
Tic, Vocal: HDC, RAI1, SLITRK1, SNAP25
Systemic Cryptococcosis: ERN1, YAP1
Axial Dystonia: CIZ1, COL6A3, COQ2, GNAL, MAPT, PPP2R2B
  A type of dystonia that affects the midline muscles, i.e., the chest, abdominal, and back muscles. (Human Phenotype Ontology, HP_0002530)
Mediastinal Emphysema: IFIH1, MLLT10
Moderate Drinker: ST6GAL1
Secondary Carcinoma: TP53
Abdominal Mass: INHBA, KIF1B
Transient Hyperlipidemia: CPT1A
Hyperextensible Thumb: FBN1, TRPS1, USP9X
Adolescent Overweight: APOA1, APOA5, CETP, FTO
Osteoarticular Pain: B2M, PTGS2
Mood Instability: DGKH, FMR1
Muscular Edema: DYSF, SCN4A
Musculoskeletal Pain: COMT, ESR1, GCH1
  disease cluster belonging to disease group other (Genetic Association Database)
Tibialis Atrophy: DYNC1H1, DYSF, RYR1
Percussion Myotonia: CLCN1, DMPK, DNAJB6, MBNL1, SCN4A
  A localized myotonic contraction in a muscle in reaction to percussion (tapping with the examiner's finger, a rubber percussion hammer, or a similar object). (Human Phenotype Ontology, HP_0010548)
Spinalarachnoid Cyst: FOXC2
Female Virilization: AR
Increased Alpha-Globulin: ALB
Postexertional Fatigue: AGT, KCNE1, KCNQ1, MASP2, SLC1A2
Retrograde Degeneration: C1QB
Large Nostrils: KCNQ1, MTM1, NAA10, NALCN
Pontocerebellar Atrophy: CCDC88C, DPM1, FA2H, LAMA2, PSEN1, SETX
  Atrophy affecting the pons and the cerebellum. (Human Phenotype Ontology, HP_0006879)
Dental Abscess: DMP1, ENPP1, PHEX
Progressive Ventriculomegaly: CNTNAP1, SON
